# macromolecule deacylation

Organism: Homo sapiens
Source: Harmonizome dataset GO Biological Process Annotations
Set type: biological process
Association: gene-biological process associations from curated gene annotations
Measurement: association by literature curation

The removal of an acyl group, any group or radical of the form RCO- where R is an organic group, from a macromolecule. (Gene Ontology, GO_0098732)

Genes (46):
BRMS1, PHB1, HDAC10, SIRT5, MORF4L1, HDAC6, TBL1XR1, SIRT3, SFPQ, HDAC9, HDAC1, HOPX, SMARCAD1, HDAC3, ATXN3L, SIRT2, REST, SUDS3, LYPLAL1, HDAC4, NACC2, BRMS1L, HDAC11, HDAC8, PER2,
LYPLA1, SIN3B, PRDM5, SIRT1, PPT1, SIRT6, HDAC7, SIRT7, SALL1, SIN3A, TBL1X, ELK4, SIRT4, BAZ2A, MTA2, HDAC5, TBL1Y, HDAC2, PER1, PPT2, RCOR1

Link: http://amigo.geneontology.org/amigo/term/GO:0098732
